Compound: QLT0267
Species: Homo sapiens
Database: Probes & Drugs

Targets (4):
- MAPT (microtubule associated protein tau): biochemical pActivity 4.85
- RAB9A (RAB9A, member RAS oncogene family): biochemical pActivity 5.3
- GAA (alpha glucosidase): biochemical pActivity 4.65
- GFER (growth factor, augmenter of liver regeneration): biochemical pActivity 4.77
